Organism: Mus musculus
Source: CellMarker 2.0
Tissue: Spleen
Condition: Melanoma

Marker genes (2):
- Cd8a (CD8 subunit alpha): experiment (PMID 34912335)
- Sell (selectin, lymphocyte): reported as CD62L; experiment (PMID 34860557, 34912335)

Cell type: Naive CD8+ T cell, Spleen, Melanoma
Papers: Mitochondrial C1qbp promotes differentiation of effector CD8+ T cells via metabolic-epigenetic reprogramming. Science advances 2021 (PMID 34860557) | Conditional Deletion of Pdcd1 Identifies the Cell-Intrinsic Action of PD-1 on Functional CD8 T Cell Subsets for Antitumor Efficacy. Frontiers in immunology 2021 (PMID 34912335)
